Gene list: Erythroplakia
Species: Homo sapiens
Database: Enrichr library Rare Diseases AutoRIF Gene Lists
Set type: genes associated with a disease
Resource: https://amp.pharm.mssm.edu/geneshot/

Genes (48):
- CD4 (CD4 molecule)
- DEFB4A (defensin beta 4A)
- FHIT (fragile histidine triad diadenosine triphosphatase)
- GP6 (glycoprotein VI platelet)
- TGFB1 (transforming growth factor beta 1)
- CD34 (CD34 molecule)
- RAN (RAN, member RAS oncogene family)
- BRAF (B-Raf proto-oncogene, serine/threonine kinase)
- MKI67 (marker of proliferation Ki-67)
- PCNA (proliferating cell nuclear antigen)
- PML (PML nuclear body scaffold)
- MOS (MOS proto-oncogene, serine/threonine kinase)
- LAT (linker for activation of T cells)
- GRP (gastrin releasing peptide)
- MMP3 (matrix metallopeptidase 3)
- NUCLEOLIN (nucleolin multifunctional protein)
- TTK (TTK protein kinase)
- KIT (KIT proto-oncogene, receptor tyrosine kinase)
- GSTT1 (glutathione S-transferase theta 1)
- CA9 (carbonic anhydrase 9)
- PRC1 (protein regulator of cytokinesis 1)
- PDPN (podoplanin)
- GSTM1 (glutathione S-transferase mu 1)
- CCND1 (cyclin D1)
- GAL (galanin and GMAP prepropeptide)
- DEFB1 (defensin beta 1)
- PIP (prolactin induced protein)
- NODAL (nodal growth differentiation factor)
- BMI1 (BMI1 proto-oncogene, polycomb ring finger)
- GP5 (glycoprotein V platelet)
- IL10 (interleukin 10)
- ERBB2 (erb-b2 receptor tyrosine kinase 2)
- ACTA2 (actin alpha 2, smooth muscle)
- SCD (stearoyl-CoA desaturase)
- SRI (sorcin)
- GMPS (guanosine monophosphate synthase)
- MCU (mitochondrial calcium uniporter)
- MAL (mal, T cell differentiation protein (MAL blood group))
- DCC (DCC netrin 1 receptor)
- EGF (epidermal growth factor)
- TNF (tumor necrosis factor)
- EGFR (epidermal growth factor receptor)
- NOTCH1 (notch receptor 1)
- FRY (FRY microtubule binding protein)
- BLM (BLM RecQ like helicase)
- ABCG2 (ATP binding cassette subfamily G member 2 (JR blood group))
- POMC (proopiomelanocortin)
- TP53 (tumor protein p53)
